SLC7A8 (Homo sapiens): relations recorded in MSigDB transcription factor motif sets

SLC7A8 has its expression controlled by AR; GTF2A1; GTF2A2; HNF1A; HNF4A; JUN; LEF1; MAFG; MAZ; MEF2A; MYOD1; NFE2; NFE2L1; PGR; PITX2; POU1F1; SP1; TCF3; TCF4; TFAP4.